Set: G66766XF
Species: Homo sapiens
Database: Harmonizome dataset GlyGen Glycosylated Proteins
Link: https://glygen.org/glycan/G66766XF
Set type: glycan
Association: protein-ligand (chemical) associations curated from protein association studies
Measurement: association by literature curation

Genes (17):
LAMA4 FBN1 COL6A2 BGN ECE1 PLOD1 L1CAM COL12A1 CTSC PIGR LRP1 NAGLU THBS1 LTF CERS6 PTGDS LUM
